# positive regulation of innate immune response (GO:0045089)

Organism: Drosophila melanogaster
Source: FlyEnrichr library GO Biological Process GeneRIF
Set type: genes linked to the term through PubMed papers that mention both

Genes (11):
192347, CrebA, daw, dpp, Fur1, GNBP3, Myd88, nub, senju, Spn42Dd, Tl
